# gga-miR-1760

Organism: Gallus gallus
Source: miRDB v6.0
Method: targets predicted by MirTarget, scored from 50 to 100; a score above 80 is most likely real

Predicted targets, score 80 to 90 (12):
- GOPC (golgi associated PDZ and coiled-coil motif containing)
- MAP3K13 (mitogen-activated protein kinase kinase kinase 13)
- TSGA10 (testis specific 10)
- MPZL1 (myelin protein zero like 1)
- CILP (cartilage intermediate layer protein)
- PGAP1 (post-GPI attachment to proteins 1)
- APLF (aprataxin and PNKP like factor)
- LOC101749275 (uncharacterized LOC101749275)
- DHRS11 (dehydrogenase/reductase 11)
- SCN2A (sodium voltage-gated channel alpha subunit 2)
- NUP58 (nucleoporin 58)
- LOC107049447 (uncharacterized LOC107049447)

Predicted targets, score 90 to 100 (4):
CDH8, CNOT2, ZCCHC2, FUBP1

Transcript models since retired from RefSeq, score 80 or more (11):
XM_004945922, XM_004945923, XM_015279761, XM_015286013, XM_015286014, XM_015289631, XM_015289633, XM_015289634, XM_015289635, XM_415449, XM_418589
